mmu-miR-468-3p
Mus musculus, DIANA-TarBase v9

Targets supported by HITS-CLIP (2):
Prpf8, Srrm2
